Organism: Homo sapiens
Source: Probes & Drugs

Targets (4):
- ADRA1A (adrenoceptor alpha 1A): biochemical pActivity 5.51
- ADRA1B (adrenoceptor alpha 1B): biochemical pActivity 6.28
- ADRA1D (adrenoceptor alpha 1D): biochemical pActivity 5.51
- ADRA2A (adrenoceptor alpha 2A): biochemical pActivity 8.06

Compound: TASIPIMIDINE
